Disease: hereditary spastic paraplegia 81
Species: Homo sapiens
Database: Rat Genome Database disease ontology annotations
Description: A hereditary spastic paraplegia characterized by onset in infancy, delayed motor development, progressive spasticity, and other neurologic impairments that has material basis in homozygous or compound heterozygous mutation in the SELENOI gene on chromosome 2p23.3.
Identifier: DOID:0112349
Synonyms: autosomal recessive complex spastic paraplegia due to Kennedy pathway dysfunction; autosomal recessive complex SPG due to Kennedy pathway dysfunction; SELENOI-RELATED CONDITION; spastic paraplegia 81 autosomal recessive; SPG81
Parent terms: is a autosomal recessive disease; is a hereditary spastic paraplegia
Evidence codes: IAGP association of genotype and phenotype

Genes annotated directly (1):
- SELENOI (selenoprotein I): IAGP from ClinVar; IAGP from OMIM; IAGP from ClinVar PMID:25741868
